Organism: Canis lupus familiaris
Source: Gene Ontology annotations
Aspect: biological process
Evidence codes: IBA biological aspect of ancestor; IEA electronic annotation

Genes annotated directly (3):
- MYMX (myomixer, myoblast fusion factor): involved in, IEA; IBA
- SCN11A (sodium voltage-gated channel alpha subunit 11): involved in, IEA
- DES (desmin): involved in, IBA; IEA

Further genes annotated to more specific terms (39):
MYOZ3, MYL11, CFLAR, CHRND, MYH14, MSTN, POPDC3, PLEC, VRK3, MYOZ2, RYR1, SIX4, CAV2, MYLK2, ANHX, SIX1, STRA6, MYF5, MYOG, VPS54, TCF21, MEGF10, KLHL40, POPDC2, NPHS1,
LMOD3, DMD, KLHL41, MYORG, POPDC1, DAG1, MSC, MYF6, RTL1, FOXP2, SELENON, LEMD2, PAX7, MYOD1

GO term: skeletal muscle organ development
The progression of a skeletal muscle organ over time from its initial formation to its mature state. A skeletal muscle organ includes the skeletal muscle tissue and its associated connective tissue.
Identifier: GO:0060538
Parent terms: is a muscle organ development
Child terms with annotated genes: skeletal muscle tissue development (37); muscle attachment (1); diaphragm development (3)
